BIOCARTA_CCR5_PATHWAY
Homo sapiens, MSigDB C2, Enrichment Map gene sets

Genes (14):
- CALM1 (calmodulin 1)
- CCL2 (C-C motif chemokine ligand 2)
- CCL4 (C-C motif chemokine ligand 4)
- CCR5 (C-C motif chemokine receptor 5)
- CXCL12 (C-X-C motif chemokine ligand 12)
- CXCR4 (C-X-C motif chemokine receptor 4)
- FOS (Fos proto-oncogene, AP-1 transcription factor subunit)
- JUN (Jun proto-oncogene, AP-1 transcription factor subunit)
- MAPK14 (mitogen-activated protein kinase 14)
- MAPK8 (mitogen-activated protein kinase 8)
- PLCG1 (phospholipase C gamma 1)
- PRKCA (protein kinase C alpha)
- PRKCB (protein kinase C beta)
- PTK2B (protein tyrosine kinase 2 beta)
